Organism: Macaca mulatta
Source: Gene Ontology annotations
Aspect: molecular function
Evidence codes: IBA biological aspect of ancestor; IEA electronic annotation

Genes annotated directly (3):
- STEAP3 (STEAP3 metalloreductase): enables, IBA
- STEAP4 (STEAP4 metalloreductase): enables, IBA; IEA
- STEAP2 (STEAP2 metalloreductase): enables, IBA; IEA

GO term: cupric reductase (NADH) activity
Catalysis of the reaction: 2 Cu2+ + NADH = 2 Cu+ + H+ + NAD+.
Identifier: GO:0008823
Parent terms: is a oxidoreductase activity, acting on metal ions, NAD or NADP as acceptor
